Organism: Homo sapiens
Source: Enrichr library DisGeNET
Set type: genes associated with a disease
Resource: https://www.disgenet.org

Genes (14):
CD40 MGAT5 SKOR1 FLI1 EDNRB EDNRA CD226 GRN COL1A2 CD40LG CCN2 CCL2 TBP CD163

Gene set: Sclerosis of the skin
